Set: krt7
Species: Homo sapiens
Database: Harmonizome dataset GeneRIF Biological Term Annotations
Description: keratin 7, type II. The protein encoded by this gene is a member of the keratin gene family. The type II cytokeratins consist of basic or neutral proteins which are arranged in pairs of heterotypic keratin chains coexpressed during differentiation of simple and stratified epithelial tissues. This type II cytokeratin is specifically expressed in the simple epithelia lining the cavities of the internal organs and in the gland ducts and blood vessels. The genes encoding the type II cytokeratins are clustered in a region of chromosome 12q12-q13. Alternative splicing may result in several transcript variants; however, not all variants have been fully described. [provided by RefSeq, Jul 2008] (NCBI Entrez Gene Database, 3855)
Set type: biological term
Association: gene-biological term associations from literature-supported statements describing functions of genes
Measurement: association by literature curation

Genes (3):
FOXA1 KRT7 LOXL2
